Disease: EAST syndrome
Species: Homo sapiens
Database: GenCC gene-disease validity submissions
Identifier: MONDO:0013005

Genes (1):
- KCNJ10 (potassium inwardly rectifying channel subfamily J member 10): strong (autosomal recessive, Ambry Genetics); definitive (autosomal recessive, ClinGen) PMID:11466414 PMID:12618319; strong (autosomal recessive, Labcorp Genetics (formerly Invitae)) PMID:11466414 PMID:19289823; supportive (autosomal recessive, Orphanet) PMID:19289823 PMID:20301317; 2 more
